NF-kB activation through FADD/RIP-1 pathway mediated by caspase-8 and -10
Homo sapiens, miEAA, miRPathDB Reactome mature

microRNAs (2):
hsa-miR-193a-5p, hsa-miR-29b-3p
